TIPRL
Homo sapiens, Harmonizome dataset Pathway Commons Protein-Protein Interactions

TOR signaling pathway regulator. TIPRL is an inhibitory regulator of protein phosphatase-2A (PP2A) (see PPP2CA; MIM 176915), PP4 (see PPP4C; MIM 602035), and PP6 (see PPP6C; MIM 612725) (McConnell et al., 2007 [PubMed 17384681]).[supplied by OMIM, Nov 2010] (NCBI Entrez Gene Database, 261726)

Link: http://www.ncbi.nlm.nih.gov/gene/261726
Set type: interacting protein
Association: protein-protein associations from low-throughput or high-throughput protein-protein interaction data
Measurement: association by data aggregation

Genes (53):
- ANKRD28 (ankyrin repeat domain 28)
- ANKRD44 (ankyrin repeat domain 44)
- ANKRD52 (ankyrin repeat domain 52)
- AP3M1 (adaptor related protein complex 3 subunit mu 1)
- APP (amyloid beta precursor protein)
- ARHGEF2 (Rho/Rac guanine nucleotide exchange factor 2)
- ATP5MK (ATP synthase membrane subunit k)
- ATP5PO (ATP synthase peripheral stalk subunit OSCP)
- ATP6V1A (ATPase H+ transporting V1 subunit A)
- BAG5 (BAG cochaperone 5)
- CHEK1 (checkpoint kinase 1)
- CUL3 (cullin 3)
- DDX39A (DExD-box helicase 39A)
- EEF1AKMT3 (EEF1A lysine methyltransferase 3)
- EME1 (essential meiotic structure-specific endonuclease 1)
- FLNA (filamin A)
- IGBP1 (immunoglobulin binding protein 1)
- LMNA (lamin A/C)
- MUS81 (MUS81 structure-specific endonuclease subunit)
- NEDD8 (NEDD8 ubiquitin like modifier)
- NMD3 (NMD3 ribosome export adaptor)
- NUP155 (nucleoporin 155)
- PLK1 (polo like kinase 1)
- PPP2CA (protein phosphatase 2 catalytic subunit alpha)
- PPP2CB (protein phosphatase 2 catalytic subunit beta)
- PPP2R1A (protein phosphatase 2 scaffold subunit Aalpha)
- PPP4C (protein phosphatase 4 catalytic subunit)
- PPP4R2 (protein phosphatase 4 regulatory subunit 2)
- PPP4R3A (protein phosphatase 4 regulatory subunit 3A)
- PPP4R3B (protein phosphatase 4 regulatory subunit 3B)
- PPP6C (protein phosphatase 6 catalytic subunit)
- PPP6R1 (protein phosphatase 6 regulatory subunit 1)
- PPP6R2 (protein phosphatase 6 regulatory subunit 2)
- PPP6R3 (protein phosphatase 6 regulatory subunit 3)
- PRDX1 (peroxiredoxin 1)
- PRDX2 (peroxiredoxin 2)
- PRKDC (protein kinase, DNA-activated, catalytic subunit)
- RAN (RAN, member RAS oncogene family)
- SEH1L (SEH1 like nucleoporin)
- SLC25A1 (solute carrier family 25 member 1)
- SLC25A13 (solute carrier family 25 member 13)
- SLX1B (structure-specific endonuclease subunit SLX1B)
- SLX4 (SLX4 structure-specific endonuclease subunit)
- SORD (sorbitol dehydrogenase)
- SRPX (sushi repeat containing protein X-linked)
- SSU72 (SSU72 homolog, RNA polymerase II CTD phosphatase)
- SUMO1 (small ubiquitin like modifier 1)
- TERF2 (telomeric repeat binding factor 2)
- TERF2IP (TERF2 interacting protein)
- TUBB6 (tubulin beta 6 class V)
- UBC (ubiquitin C)
- VARS1 (valyl-tRNA synthetase 1)
- XPNPEP1 (X-prolyl aminopeptidase 1)
